# gallbladder development (GO:0061010)

Organism: Mus musculus
Source: miEAA, GO Annotations indirect mature

microRNAs (3):
mmu-miR-1894-5p mmu-miR-3473c mmu-miR-692
